# NCIH2347

Organism: Homo sapiens
Source: Harmonizome dataset CCLE Cell Line Gene CNV Profiles
Set type: cell line
Association: gene-cell line associations by copy number variation of gene across cell lines
Measurement: copy number variation by microarray

High copy number (561):
HHAT HNRNPC GUSBP15 GTF2H2B SMA4 SMN1 SMN2 SERF1B SERF1A CENPK PPWD1 RGS7BP RNF180 SREK1 KGD4 SREK1IP1 TRIM23 TRAPPC13 HTR1A LRRCC1 LOC100303749 SHISAL2B PIK3R1 MIR4803 SLC30A5
MAP1B PTCD2 MRPS27 BDP1 CENPH CCNB1 SGTB CCDC125 TAF9 RAD17 ARRDC3-AS1 ARRDC3 LRRC70 DIMT1 PMCHL2 MBLAC2 LYSMD3 POLR3G CWC27 MCCC2 CD180 SLF1 CDK7 CETN3 ADAMTS6
NLN IPO11 SCARB1 KIF2A MARVELD2 ERBIN CARTPT MIR3660 MIR9-2 TMEM161B-DT CCNH MIR4280 TMEM161B RASA1 POU5F2 SNORD138 COX7C MIR2277 NR2F1 NR2F1-AS1 AGGF1 SNORA47 CRHBP ZBED3 RFESD
GPR150 FAM81B TENT2 ENC1 ACTR8 SELENOK CMYA5 CHDH SMIM15 ZNF366 LINC01554 SPATA9 RHOBTB3 GLRX ERCC8 SCARNA18 MIR3977 TMEM167A XRCC4 ELL2 MIR9-2HG ERAP2 CAST ERAP1 LIX1
RIOK2 LNPEP MIR4804 TNPO1 PCSK1 SPATA12 RFT1 F2R NCRUPAR S100Z F2RL2 PRKCD JMY KIAA0825 HOMER1 OTP HAPLN1 ZBED3-AS1 TBCA VCAN RGMB-AS1 MTX3 THBS4 ARSK WNT5A
SCAMP1 NSA2 GFM2 LHFPL2 BTF3 FOXD1 IL17RB CACNA2D3-AS1 LRTM1 ACOT12 PDE12 RPS23 TASOR ADGRV1 LINC03122 MEF2C TGS1 CCDC66 NBPF22P MIR583 WDR41 PDE8B ITIH1 SNORD69 SNORD19B
NEK4 GNL3 GLT8D1 SNORD19 SPCS1 CACNA1D IQCF6 TEX264 IQCF3 IQCF4P GRM2 DUSP7 LINC00696 ASB14 HESX1 IQCF1 IQCF5 IQCF2 ZCCHC9 ARHGEF3-AS1 DENND6A ZFYVE16 FAM151B ANKRD34B ARF4
LOC644936 CRSP8P SERINC5 IL17RD MCTP1 F2RL1 RGMB PART1 SKIC3 GCNT4 TMEM171 FAM169A UTP15 ANKRA2 DCAF1 RBM15B MANF MIR4787 TMEM174 ESRG LOC100289230 CHD1 ATG10 BHMT BHMT2
MIR5003 ATP6AP1L POC5 POLK FAM174A C3orf18 HEMK1 MAPKAPK3 CISH MIR135A1 GLYCTK NPRL2 CYB561D2 TMEM115 ZMYND10 PARP3 ABHD14A ABHD14B ACY1 PCBP4 RRP9 RPL29 GPR62 MUSTN1 STIMATE-MUSTN1
STIMATE LOC100133050 ABHD14A-ACY1 ITIH3 ITIH4 BAP1 GIN1 PPIP5K2 POC1A APPL1 RAD54L2 RASGRF2 MTRNR2L2 DHFR ELOVL7 SLCO4C1 SLCO6A1 ST8SIA4 ARSB AP3B1 TKT EDIL3 NUDT12 ERC2-IT1 HYAL3
IFRD2 NAA80 DMGDH HYAL1 ZSWIM6 HYAL2 TUSC2 MIRLET7G WDR82 PTH1R NICN1 MYL3 TCTA AMT USP19 QARS NRADDP MIR425 MIR191 IMPDH2 WDR6 NDUFAF3 DALRD3 CCDC12 ANKRD31
MST1 APEH RBM5-AS1 ARHGEF28 P4HTM MST1R MON1A DAG1 QRICH1 TWF2 TLR9 ALAS1 CACNA2D2 RBM6 DNAH1 CDHR4 PHF7 RNF123 TNNC1 GMPPB AMIGO3 SEMA3G NISCH MIR5193 INKA1
DEPDC1B IP6K1 FCHO2 SCAP DNAH12 PBRM1 MSH3 ARB2A ARHGEF3 MACIR MIER3 DDX4 SETD9 TICAM2 TMED7 TMED7-TICAM2 FEM1C GAPT GUSBP9 KCNN2 RASSF1 MIR4271 C3orf62 GNAI2 SEMA3B
LSMEM2 NDUFAF2 USP4 TSSK1B PPM1M PAM ELP6 CCDC71 CIMIP7 LAMB2P1 KLHDC8B LAMB2 YTHDC2 SSBP2 UBA7 NBEAL2 BSN BSN-DT CAMKV HMGCR TRAIP ARIH2 SETD2 SLMAP ARIH2OS
RHOA STAB1 DCP1A ZNF501 ZNF502 KIF15 KIAA1143 SPZ1 FLNB HEXB PTPN23 IL6ST UQCC5 NT5DC2 RBM5 CSPG5 SLC38A9 KIF9 ACTBL2 TMEM42 MIR564 IHO1 CCDC112 ZDHHC3 PLK2
PGGT1B TGM4 GPX1 MIR1226 TSLP CKMT2 XCR1 CKMT2-AS1 CCR1 CXCR6 ABHD6 DNASE1L3 IL31RA KLHL18 LARS2-AS1 LIMD1 LIMD1-AS1 LARS2 KCTD6 ACOX2 REEP5 ANKRD55 MAST4 SRP19 FER
CERT1 LINC01023 PDHB MAP3K1 EPB41L4A-AS2 TOPAZ1 RPP14 SLC6A20 CACNA2D3 CCR9 STARD4 SEMA3F SLC38A3 GNAT1 CDCP1 CLEC3B EXOSC7 ESM1 GZMA PRKAR2A SEMA6A SLC25A20 SLC25A46 GPBP1 MIR711
COL7A1 DHX30 UCN2 TMEM158 ZNF35 ZNF660 ZNF197 RTP3 CCR3 CCR2 CCR5 IQGAP2 DOCK3 FYCO1 SACM1L MIR3938 SNORA13 EPB41L4A-AS1 ARL14EPL DCP2 FAM107A ATG12 CDO1 NCKIPSD NREP-AS1
PXK KIF9-AS1 LTF CCRL2 MIR138-1 TMEM89 SLC26A6 FBXW12 LZTFL1 UQCRC1 GZMK PRSS42P GPX8 CDC20B MIR449B MIR449C MIR449A FAM3D LRRC2 CRIPTO TMEM232 TMIE ALS2CL PRSS50 CXCL2
LOC100132146 ABHD5 LOC100289673 MAN2A1 LVRN EPB41L4A MIR4793 CELSR3 MCIDAS CCNO CAMP MIR4443 SMARCC1 IP6K2 MTREX ZNF445 TCAIM PJA2 MRGPRX1 TREX1 MIR5687 RNF138P1 PLPP1 STARD4-AS1 NREP
APC SPINK8 NME6 DHX29 ZKSCAN7 SNRK WDR36 CCDC51 PLXNB1 ATRIP TMA7 CDC25A OR4F17 MAP4 PFKFB4 ZNF589 FBXL17 CAMK4 SNRK-AS1 ANO10 CFAP20DC SHISA5 AP3S1 CXCL3 PPBPP2
SEC22C POMGNT2 VIPR1 SS18L2 RAB9BP1 GASK1A CXCL5 PPBP PF4 ERC2 HSPB3 MCC LYZL4 HIGD1A CYP8B1 KRABD1 ZNF662 ACKR2 NKTR SNX18 CCK ZBTB47 KLHL40 CCDC13 CCDC13-AS1
HHATL MTHFD2L NIPAL4 LINC01002 MIR581 RAB3C TRIM36 EFNA5 ADAM19 EIF1B TRAK1

Low copy number (782):
UHRF2, IL33, RANBP6, MIR4665, TPD52L3, ERMP1, CDC37L1, PLPP6, MIR101-2, SLC27A2, PDCD1LG2, DNAH2, UTRN, HS3ST3A1, MLANA, BRD10, RIC1, DMAC1, PAX5, LINC01235, CD274, GLIS3-AS1, ZNG1A, SPATA6L, MPDZ,
POLQ, SPTBN4, DPYSL3, SELENOT, GOLGA8S, TGIF1, LINC00273, ATP8B4, MIR605, LINC00583, TYRP1, VLDLR, KCNV2, VLDLR-AS1, PUM3, EEA1, ASTN1, CLEC19A, SLC1A1, LOC642236, MIR3180-4, RRN3, TMC7, COQ7, ITPRIPL2,
ABCA1, CCP110, VPS35L, GDE1, TMC5, LYRM1, PDILT, UMOD, SYT17, CD19, MIR4517, NFATC2IP, RABEP2, LAT, SPNS1, SH2B1, LOC100289092, ATP2A1, MIR4721, ATXN2L, TUFM, ABCA15P, LDAF1, ANKS4B, CRYM,
ZP2, MIR365A, MIR193B, ERCC4, BFAR, ARL6IP1, DCUN1D3, LOC81691, ERI2, ACSM3, THUMPD1, FBXL19-AS1, BCL7C, CTF1, MIR762, HSD3B7, STX1B, MIR4519, ORAI3, SETD1A, FBXL19, STX4, CRISPLD1, MIR484, ATP8B3,
DOCK8-AS1, LURAP1L, SMG1, PLA2G10, CLUHP3, MRTFB, MOSMO, UQCRC2, GP2, VWA3A, RRN3P1, RRN3P2, HS3ST2, COG7, LOC554206, C16orf82, RPS15A, ACSM1, ZNF668, ZNF646, MPV17L, MARF1, HAPSTR1, ATF7IP2, MIR4718,
LCMT1-AS2, ZKSCAN2, CHP2, IL21R-AS1, BCAR4, RSL1D1, DMRT2, KNOP1, AHSP, YBX3P1, COX6A2, ZNF843, PYDC1, DNAH3, PDZD9, EARS2, GGA2, CLN3, APOBR, IL27, SBK1, NUPR1, TVP23A, NUBP1, DEXI,
SGF29, SULT1A2, SCNN1G, VKORC1, PRSS53, ACSM5, FLJ21408, UBFD1, EMP2, GPRC5B, AQP8, LCMT1, LITAF, RBBP6, TNRC6A, PARN, TNFRSF17, CEP20, TMEM114, METTL22, GSPT1, ZC3H7A, DMRT3, IGSF6, INSL4,
ITGAD, ITGAX, ZNF629, ARMC5, TGFB1I1, SLC5A2, PYCARD, TRIM72, RLN2, KDM8, ERN2, SLC5A11, ZNF764, DCTPP1, ZNF771, XPO6, USP31, TNP2, SOCS1, PRM2, PRM3, PRM1, TMEM186, GLDC, CDR2,
BCKDK, NTAN1, ARHGAP17, NDUFAB1, SCNN1B, NFIB, PLGRKT, FUS, NPIPB5, SMG1P1, RFX3, PALB2, PLK1, DCTN5, DMRT1, AK3, FBRS, LOC730183, SNORA30, LOC100862671, SRCAP, ITGAM, PRSS36, KAT8, PRSS8,
RUSF1, SEPHS2, MIR4518, ZNF747, ZNF267, ACSM2A, NSMCE1, EEF2K, METTL9, RMI2, TBC1D10B, MYL11, SEPTIN1, ZNF48, LOC613037, ZNF689, ZNF785, ZNF688, GDPD3, MAPK3, IL21R, CIITA, RRN3P3, POLR3E, TEKT5,
CACNG3, INSL6, GTF3C1, CPPED1, PCDHA11, CD2BP2, CFAP119, RNF40, PHKG2, KRABD5, ZNF768, ITGAL, ACSM2B, CORO1A, TLCD3B, FIMP1, ALDOA, YPEL3, TBX6, PPP4C, CLEC16A, ARPC1B, PDAP1, BUD31, PTCD1,
CROCC, PMM2, POLDIP2, USP7, TXNDC11, TEC, PRR14, MAZ, PRRT2, ZG16, C16orf54, KIF22, PAGR1, CDIPTOSP, CDIPT, MVP, SEZ6L2, ASPHD1, TMEM219, KCTD13, SMG1P5, VAV2, ABCC6P2, DDX11L10, ATP5MF-PTCD1,
CPSF4, GREM1, SCG5, BMERB1, IQCK, ARHGAP11A, SNN, MLST8, MIR940, MIR4516, MIR3677, RAB26, MIR4717, PGP, BRICD5, ECI1, E4F1, MIR3180-5, SNORD60, RNPS1, DNASE1L2, LOC652276, FLJ42627, TMEM163, SNHG9,
RPS2, SNORA78, SNORA10, SNORA64, DNAJA3, ZNF598, NPW, SYNGR3, RNF151, RPL3L, MSRB1, NDUFB10, QPRT, RHOV, CHAC1, VPS18, DLL4, SPN, HIRIP3, ELMO1, SULT1A1, GATM, AFG2B, FOXK2, ABAT,
MIR3178, TRAF7, CASKIN1, ABCA3, MIR1225, PKD1, VASN, CEMP1, TEDC2, TBC1D24, AMDHD2, ATP6V0C, NTN3, ABCA17P, CCNF, HMOX2, ERVK13-1, KCTD5, PDPK1, MEIOB, FAHD1, PCDHA10, TERB2, NHERF2, NTHL1,
SPINT1, MIR3177, DNAAF8, SEPTIN12, SMIM22, ZNF500, GFER, NMRAL1, HS3ST6, UBN1, RLN1, SLC7A5P1, TBL3, NOXO1, DISP2, NAGPA-AS1, NAGPA, SKAP1, C16orf89, PHGR1, ANKRD63, PAK6-AS1, PAK6, CCDC9B, PLCB2,
SLC28A2, COXFA4L3, MIR147B, SLC30A4, BLOC1S6, PRSS27, SRRM2-AS1, TSC2, NARF, CORO7, NUTM1, EMC4, LPCAT4, CDIP1, C16orf96, EEF2KMT, ALG1, EMC7, PGBD4, HAGH, LINC00254, PCDHA9, PCDHA8, PCDHA6, PCDHA4,
PCDHA2, PCDHA3, PCDHA5, PCDHA1, PCDHA7, SPSB3, NUBP2, IGFALS, ROGDI, PPP1R14D, NUDT16L1, TMCO5B, ANKS3, JPT2, IVD, KNSTRN, RPUSD2, MRPL42P5, BAHD1, CHST14, SEC14L5, TMCO5A, SORD, THBS1, BUB1B,
SRP14, SRP14-DT, DUOXA2, DUOXA1, DUOX1, TRIM69, DUOX2, GJD2, ACTC1, HMGN2P46, SQOR, IL4R, LINC02915, PRSS21, SRRM2, PRSS41, PRSS30P, ZG16B, PRSS33, FLYWCH2, ELOB, WDR45B, CORO7-PAM16, PRSS22, NOP10,
KATNIP, MGRN1, UBALD1, NOMO2, CHRM5, LTK, RPAP1, EXD1, RCL1, JMJD7, ELL3, PIN4P1, SERF2-C15ORF63, SERF2, SERINC4, HYPK, MIR1282, C15orf62, RAD51-AS1, DNAJC17, GCHFR, ZFYVE19, RAD51, RMDN3, KNL1,
DOC2A, INO80E, GPR176, EIF3J-DT, EIF3J, CTDSPL2, MIR3942, LOC145845, INO80, UQCC4, UNKL, GNPTG, TSR3, CCDC154, PLA2G4B, JMJD7-PLA2G4B, MIR4310, BAIAP3, TNFRSF12A, CLDN6, CLDN9, HCFC1R1, MMP25, BICDL2, LOC100128770,
THOC6, GREP1, KREMEN2, PAQR4, PKMYT1, FLYWCH1, SLC12A6, ZSCAN10, SOX8, EME2, MRPS34, NME3, CHP1, OIP5-AS1, NDUFAF1, GOLM2, TYRO3, ITPKA, GRK5, SPRED1, WDR76, MFAP1, CATSPER2P1, PDIA3, TSLIG3B,
RASGRP1, LINC02694, ZSCAN29, LCMT2, TUBGCP4, MAPDA, CCDC32, EPB42, BMF, FSIP1, MIR627, CCNDBP1, TMEM62, ZNF770, MIR4510, MIR626, MGA, CSNK1A1P1, ANP32AP1, C1QTNF8, LMF1, FBXL16, ANTKMT, CIAO3, METRN,
CCDC78, HAGHL, KHDRBS2, CLCN7, UBE2I, TMEM204, IL32, KATNBL1, ABCC6, OIP5, NUSAP1, RTF1, GLYR1, STARD9, LRRC57, HAUS2, CDAN1, MAPKBP1, SNAP23, TTBK2, CAPN3, ZNF106, TAOK2, MAP1A, ZNF205,
ZNF213, ZNF205-AS1, PPL, SSTR5-AS1, SSTR5, VPS39, GANC, TMEM87A, UBR1, CARHSP1, GRIN2A, MEIS2, GNG13, PRR25, WDR24, CRAMP1, WFIKKN1, MCRIP2, METTL26, OR1F1, OR1F2P, ZNF200, TIGD7, ZNF75A, ZNF263,
LINC00921, DPH6, MAPK8IP3, ABCC1, FRMD5, TP53BP1, TGM7, SNX29P1, AQR, PLA2G4D, HS3ST4, TPSB2, TPSAB1, PTX4, RHBDL1, MEFV, ZSCAN32, OR2C1, ZNF174, MTRNR2L4, IFT38, C16orf90, STUB1, JMJD8, ABCC6P1,
PATL2, TGM5, EIF2AK4, RNA5SP411, CDIN1, TPSD1, MIR662, SPTBN5, WDR90, RHOT2, PRKCB, SLX4, NLRC3, AVEN, NAA60, ZNF597, BAG1, SPINK4, DOCK8, SPG11, DECR2, AQP7, NFX1, NHLRC4, PIGQ,
CHMP5, LINC02167, SRL, ADCY9, DNAJA1, CHTF18, MSLN, PPIP5K1, TELO2, CCDC107, SIT1, RMRP, ARHGEF39, CD72, MIR4667, TESK1, CIMIP2B, B2M, SMU1, TLN1, TPM2, CREB3, CA9, NPR2, MSMP,
RGP1, GBA2, SPAG8, HINT2, FAM221B, TMEM8B, SPAAR, OR13J1, HRCT1, OR2S2, PRR35, DCAF12, PKD1P1, SNX29P2, ATP8B5P, LINC00235, IFT140, CKMT1B, AQP3, OTOA, MIR5587, B4GALT1, NME4, PGAP6, LOC100134368,
MIR3176, CAPN15, SUGT1P1, ANKRD18B, ANXA2P2, PTENP1, PRSS3, RBFOX1, QTGAL, LOC100130700, UBAP1, MYORG, SPMIP6, NUDT2, SPATA31F2P, DNAJB5, VCP, STOML2, ATOSB, FANCG, PIGO, SPATA31G1, SPATA31F1, CCL21, CCL27,
IL11RA, CCL19, CNTFR-AS1, PHF24, PLXNA4, MRPL28, SNORD121A, NOL6, PLA2G4E, EHD4, LOC146481, LOC283914, ENHO, DNAI1, KIF24, FAM219A, CCIN, GNE, UNC13B, RPP25L, RAB11FIP3, GALT, SIGMAR1, DNASE1, HBA1,
HBQ1, HBA2, HBM, APTX, RECK, RAB40C, RNF38
